Organism: Homo sapiens
Source: Gene Ontology annotations
Aspect: cellular component
Evidence codes: IPI physical interaction

Genes annotated directly (1):
- VEGFA (vascular endothelial growth factor A): part of, IPI PMID:12207021

GO term: VEGF-A complex
A homodimeric, extracellular protein complex containing two VEGF-A monomers. Binds to and activates a receptor tyrosine kinase.
Identifier: GO:1990150
Synonyms: vascular endothelial growth factor A complex
Parent terms: is a growth factor complex
